# orofacial cleft 6

Organism: Rattus norvegicus
Source: Rat Genome Database disease ontology annotations
Evidence codes: ISO sequence orthology

An orofacial cleft that has material basis in variation in an enhancer of the IRF6 gene on chromosome 1q32.

Genes annotated directly (1):
- Irf6 (interferon regulatory factor 6): ISO from OMIM; ISO from ClinVar PMID:10426188

Identifier: DOID:0080593
Synonyms: OFC6
Parent terms: is a orofacial cleft; is a autosomal dominant disease
